Relations of Homo sapiens AMPD2 in MSigDB transcription factor motif sets, through Pathway Commons

AMPD2 has its expression controlled by AHR; ARNT; GCM1; HIF1A; MAX; MAZ; MYC; MYCN; NHLH1; TCF3.